# nephrocalcinosis

Organism: Mus musculus
Source: Mouse Genome Informatics, Mammalian Phenotype annotations of single-gene genotypes

diffusely scattered foci of calcification in the renal parenchyma, with microscopic or macroscopic deposits of calcium salts

Genes whose perturbation gives this phenotype (20):
- Ptgs2 (prostaglandin-endoperoxide synthase 2): Ptgs2<tm1Unc>/Ptgs2<tm1Unc> PMID:8521477
- Agxt (alanine-glyoxylate aminotransferase): Agxt<tm1Ull>/Agxt<tm1Ull> PMID:17110443; Agxt<tm1Ull>/Agxt<tm1Ull> PMID:22189945
- Polg2 (polymerase (DNA directed), gamma 2, accessory subunit): Polg2<M1Rvt>/Polg2<+> PMID:30395686
- Enpp1 (ectonucleotide pyrophosphatase/phosphodiesterase 1): Enpp1<asj-2J>/Enpp1<asj-2J> PMID:25479107; Enpp1<asj-2J>/Enpp1<+> PMID:25479107
- Chrna3 (cholinergic receptor, nicotinic, alpha polypeptide 3): Chrna3<tm1Bay>/Chrna3<tm1Bay> PMID:10318955
- Umod (uromodulin): Umod<tm1Xrw>/Umod<tm1Xrw> PMID:17898038; Umod<tm1Xrw>/Umod<tm1Xrw> PMID:20591941; Umod<tm1Xrw>/Umod<+> PMID:20591941
- Slc12a1 (solute carrier family 12, member 1): Slc12a1<tm1Tkh>/Slc12a1<tm1Tkh> PMID:10779555; Slc12a1<urehr3>/Slc12a1<urehr3> PMID:17264314; Slc12a1<urehr3>/Slc12a1<urehr3> PMID:20219826
- Grhpr (glyoxylate reductase/hydroxypyruvate reductase): Grhpr<Gt(OST383093)Lex>/Grhpr<Gt(OST383093)Lex> PMID:22189945
- Casr (calcium-sensing receptor): Casr<Nuf>/Casr<Nuf> PMID:15347804
- Kl (klotho): Kl<tm1.2Tel>/Kl<tm1.2Tel> PMID:22878961; Kl<ecalc1>/Kl<ecalc1> PMID:25860694
- Spp1 (secreted phosphoprotein 1): Spp1<tm1Blh>/Spp1<tm1Blh> PMID:17898038
- Atp6v0a4 (ATPase, H+ transporting, lysosomal V0 subunit A4): Atp6v0a4<tm1.1Fekf>/Atp6v0a4<tm1.1Fekf> PMID:22872862
- Slc34a1 (solute carrier family 34 (sodium phosphate), member 1): Slc34a1<tm1Hten>/Slc34a1<tm1Hten> PMID:19570882
- Brd4 (bromodomain containing 4): Brd4<M1Rvt>/Brd4<+> PMID:30830987
- Invs (inversin): Invs<inv>/Invs<inv> PMID:15213262
- Fbln7 (fibulin 7): Fbln7<tm1.1Hiya>/Fbln7<tm1.1Hiya> PMID:29730503
- Abcc6 (ATP-binding cassette, sub-family C member 6): Abcc6<tm1Jfk>/Abcc6<tm1Jfk> PMID:16135817
- Clcn5 (chloride channel, voltage-sensitive 5): Clcn5<tm1Gug>/Y PMID:11115837
- Galnt3 (polypeptide N-acetylgalactosaminyltransferase 3): Galnt3<tcal>/Galnt3<tcal> PMID:22912827
- Slc4a1 (solute carrier family 4 (anion exchanger), member 1): Slc4a1<tm1Llp>/Slc4a1<tm1Llp> PMID:17409310

Identifier: MP:0003197
Synonyms: calcified kidney
Parent terms: is a abnormal kidney morphology
